microtubule plus end polymerase (GO:0061863)
Mus musculus, miEAA, GO Annotations indirect mature

microRNAs (1):
- mmu-miR-340-5p
